Factor: ZC3H11A (zinc finger CCCH-type containing 11A)
Species: Homo sapiens
Database: ChIP-Atlas target genes
Method: ChIP-seq peaks within 1 kb of the transcription start site, averaged over public experiments; at most 1,000 genes are listed

Genes ranked by mean peak score (408):
TTC1, DRC2, SPATS2L, RND1, KAT8, ADA, RGPD2, RGPD1, RRN3, CLPB, NAPSA, NOL6, CTSL, CWC25, NLE1, MTRNR2L9, OTOA, MTFMT, ILDR1, HTR1F, AMDHD1, SDC4, IPO4, COQ10A, MTRNR2L2,
ACER3, MTRNR2L8, MTRNR2L10, IL12RB1, FRMPD1, TUT1, ZNF185, CLDN23, AGMAT, TRIP4, RPL36, RBBP5, PSMF1, MPHOSPH10, MCEE, MBNL2, DSTYK, VPS25, STX16, USP17L5, USP17L30, USP17L29, USP17L28, USP17L27, USP17L26,
USP17L25, USP17L24, NDUFS7, PRRG2, NOSIP, TRIM15, FEM1A, EIF4G2, ZBED5, TRPM6, NUF2, COPS7B, BAGE4, BAGE3, BAGE, MRPS18C, HELQ, ABHD17A, NME1-NME2, NME1, MTRNR2L6, DPP9, TOR1AIP1, MRPL40, HIRA,
SPMIP10, EFCAB9, TATDN3, NSL1, KLHL20, WDR24, TOP3B, KNL1, ZBTB45, RPS7, GTF2H2C_2, SUGCT, MPLKIP, NDUFS3, KBTBD4, GTF2H2, S100A13, CHTOP, WDR74, MAN2C1, ZNF408, ARHGAP1, GTF2H2C, UBE3B, SLC25A16,
NR1H2, GALK2, COPS2, TIMM9, TEFM, KIAA0586, SSBP1, CD160, TRA2B, AP3S2, NUP107, SLC30A1, PRKCSH, ODAD3, NDUFB3, HYCC2, DRG2, DHX33, RBM8A, SELENOH, EIF1AD, BANF1, GDPD1, DPY19L4, SUPT7L,
SLC4A1AP, SEC13, TMEM101, MRPL21, IGHMBP2, REXO4, SEC22B, C17orf75, USP30, AQR, TRDMT1, CPPED1, OR10H1, SLC24A1, INTS14, SNAP47, JMJD4, DGCR8, BANP, INO80B, RBM28, TMEM242, MT2A, INTS12, GSTCD,
CLK1, SRSF3, MTRNR2L1, HEBP2, RRP15, PDE4A, GART, PEX3, ADAT2, DCAF10, TVP23B, UTP3, MED23, TRUB2, COQ4, ZNF461, DMAP1, MITD1, AGK, PCID2, CUL4A, CCNC, BMS1, MRPL16, TTC4,
SLX9, ILF3, MRPL58, ATF7IP, LOC112694756, EDC4, BORCS6, MKRN3, LPAR3, TYK2, EIF3F, B4GALT7, INTS5, CIRBP, SETSIP, GALNTL5, STOML2, SENP1, PFKM, ZER1, ZNF675, TNPO3, BEX4, SLC39A3, SF3B6,
FAM228B, BRAF, GEMIN7, STX18, SF3A3, NR1H3, MKRN2, ACP2, ZMYND8, CSTF2T, TBC1D19, NUP54, ZNF391, GTF3C3, CCAR2, FOS, DDX1, C18orf21, ZNF791, ZNF490, YWHAE, CPSF1, ZNF879, NUP214, NDUFAF1,
GTF2H4, NCKAP1L, PRAME, TMEM128, SMG8, SFPQ, SLC33A1, ZC3H6, NANOGNB, CCDC90B, RTTN, SCAND1, RAB18, CSNK1A1, ZNF570, ZNF569, EMC4, ZSCAN9, WDR11, CSTPP1, IFT56, MRPL48, IFTAP, RPL37, NOL8,
MRPL39, DNM1, CIZ1, CENPP, ZNF205, NOL12, CRKL, BRD2, BBS1, FRA10AC1, SIRT4, SEC11A, PAK1, NSUN4, NSA2, MLEC, GFM2, MTO1, MT1X, FEM1B, PDCD6, YIPF2, TIMM29, GOLGA3, SRSF2,
RIF1, NOP16, MFSD11, HIGD2A, COMMD2, RFX1, KCTD5, TACO1, POLDIP3, MTMR9, VPS52, SRRT, RPS18, PPP6R1, PPIL1, AAR2, RAD54L2, MRPL1, GNL3L, DUS1L, NPAS4, SAR1B, SAMD4B, NOXA1, NDUFC2-KCTD14,
NDUFC2, CCDC97, TSFM, ATXN7L2, ZNF770, TBL3, SLC39A13, SACM1L, COPS4, AURKAIP1, YJU2, TIGD1, MCAT, EIF4E2, SP3, NCOA7, KRR1, TIGD6, PHF8, PCYT1A, HNRNPD, HMGXB3, ERI1, ZNF561, ZNF165,
WDR36, PSMD11, MRPL24, HES4, EIF2D, MRPL44, MED15, COX8A, TDP2, NXT2, METTL9, ACOT13, CDK5RAP1, TSPYL1, RTEL1, PLEKHM3, DSE, POLR3B, JOSD2, HUS1, HINT3, H4C3, H2BC12, H2AC12, GTF3C5,
DCP1A, ZNF74, SRSF5, HECA, GARIN5A, EMC10, TTC39A, COX16, WHR1, MRPL3, DXO, PSMG3, KIF15, KIAA1143, VPS37B, NKAP, H4C11, DHX8, DEF6, MBTPS2, TSLIG3B, DRAP1, C11orf68, C10orf88, RAF1,
NXF1, BRF2, VPS45, SLC35A3, GTPBP3, PBLD, OPA1, HNRNPH3, HNRNPA1, DAGLB, CBX5, ARMCX6, ANKRD40, ZBTB40, NFKBIL1, MAF1, ATP6V1G2, SMG7, ETV4, ALG10, ISY1-RAB43, ISY1, TMEM259, SNRPB, RBM4,
TRMT2A, RANBP1, HOOK2, PPIL2, MCM5, FAM168A, EIF1B, SRSF7
